Transcription factor: ZNF716 (zinc finger protein 716)
Species: Homo sapiens
Database: ChEA3 tissue library, other lower GI
Content: genes co-expressed with the factor in samples of this tissue

Co-expressed genes (300):
GNB5, EMC3-AS1, RP11-347C12.3, IQCN, CSF2RA, RP11-15G8.1, B3GALT1, AARD, CCL22, VENTX, FAM110D, RP5-994D16.11, B3GNT6, KIF6, RP11-62H7.2, RP11-552E4.3, RPL12P16, CDKAL1, DISP2, SAA3P, C12orf43, POU2F3, RBMX2P2, SPTLC1P5, SCGB3A1,
RP11-345J4.3, CYCSP45, TEX14, AC002984.2, TMEM116, PUDPP2, RP11-67P15.1, ICAM2, TMPRSS11BNL, AQP5, RPS3AP30, RP11-159H3.1, LIN52, ZNF273, RPRML, MAJIN, XXBAC-BPG111L9.8, PABIR3, KB-1980E6.2, MTCYBP16, PLIN5, GRK1, GOLGA6D, XXBAC-BPG32J3.22, AMER3,
GGTLC2, IHO1, EPS8L1, NAT16, LRG1, BICDL1, GIGYF2, EEF1DP1, ACADL, C19orf81, AANAT, FBXO48, NBPF13P, SNX22, H2AC19, ARHGEF39, SHOX, MEFV, FUT8, AICDA, FTLP14, SLC38A12, LARP1B, PTPN2, RP11-700P18.2,
MFSD2A, ADAMTS6, AIRIM, ZYG11A, RP5-877J2.1, CTD-2651B20.5, CHAF1B, RP11-421N8.1, CATSPER2P1, RASGRP3, POU4F2, PRRG2, CTC1, MTDH, MTHFD2P1, CR1L, ASCL5, NR1I3, FANCD2OS, CEACAM8, HS3ST1, HMGB1P39, PPP1R13B, C5AR2, AS3MT,
MRPS18AP1, QPCTL, CTD-2384B9.1, FCN3, DLX3, SPDYE7P, SFSWAP, MAPK9, PCBD2, C8orf44, TMEM156, RP11-452D2.2, CTD-2021A8.2, HINFP, RNPC3, TGM3, GRM6, RP11-709A23.2, KLK11, SEMA6B, RP11-173G21.1, NPFFR1, RPL31P11, RSKR, CARS2,
FBXL8, KCNE1, FCAR, ZNF835, MAGI1, LA16C-431H6.6, SYT12, LPO, RP11-365F18.3, STAG3L2, AC009487.6, FAM186A, RP5-1187M17.10, H2BC15, MROH8, C15orf40, BMS1P9, GPAA1P2, TNFRSF9, TLCD2, GAPDHP72, USHBP1, EIF1AY, MTCO3P12, IGDCC3,
DMKN, PBOV1, RP11-114H24.4, CDC20B, TVP23C, SDR42E2, CWC25, ANKS3, HES1, GATAD1, MMACHC, CTD-2545M3.6, DOCK8-AS1, NUBPL, GADD45B, RASGRP4, DRAXIN, LRRIQ1, CABYR, DACT2, IGFLR1, RPL7AP60, PCDH11Y, PPP5D1P, MTCO2P22,
ING1, NOXA1, TLR7, ARHGAP8, CAPN12, FBXW4, RP11-483G21.3, DDX12P, SYNPO2L, SOX4, CLBA1, BCRP7, FBXO16, UPF2, DUXAP7, GOLGA6A, SYNE4, LRRC8E, RP11-613M10.9, CNR2, MIP, P2RX5-TAX1BP3, RASEF, SPATA33, TIMM50,
HSCB, BICDL2, ZMYND8, PCDHA9, ALG1L13P, SKA1, TMEM216, ZFP91-CNTF, RP11-331G2.6, PMS2P2, SLC27A5, RRAD, NRDE2, BCDIN3D, ID1, KCNJ2, PLCXD1, SDAD1P1, RP11-229P13.2, LIMS4, ZNF8, DDX10P1, ECI1, RPL7AP31, HEPACAM,
SPAG1, SAG, AL928654.7, CCDC191, CTSLP2, AFMID, TATDN3, RP11-624J6.2, CLPTM1L, TRIM73, ZBTB8A, AC012454.4, NUGGC, PROC, MTCO3P13, LRRC37A7P, SIRT7, MGC2752, SPACA9, CASTOR1, C2orf15, C1orf35, WDR93, RNF222, MORN3,
PORCN, HMGN1P38, TBC1D10B, SH2D3A, FBXL18, DYNC2I1, ATXN2, LRRC2, PDCL, WDR70, DHRS7B, INO80B, ZNF821, PUS1, FBXW10, RSBN1L, AP000687.1, TCF23, PEX26, CFAP57, DNAJC7, ZRSR2, AMD1P4, NME7, RP11-122G18.7,
CYP3A43, VPS53, RP3-449O17.1, OLA1P3, CFAP97D1, EMX2, CWF19L2, PRMT9, DNAAF8, CCNP, IER2, NMI, NIFKP4, CFAP251, CATSPERG, LILRA4, KCNK6, ECD, DNAAF1, LDLRAD2, RPS20P22, MMP13, CRX, TSLIG3C, ARFIP2
